# cell cycle progression: decreased

Organism: Candida albicans SC5314
Source: Candida Genome Database phenotype annotations

Progression of cells through the mitotic cell cycle.

Genes whose perturbation gives this phenotype (1):
- HOF1 (formin-binding protein): null, homozygous diploid, classical genetics PMID:31940254
